GO term: positive regulation of innate immune response
Species: Arabidopsis thaliana
Database: Gene Ontology annotations
Description: Any process that activates or increases the frequency, rate or extent of the innate immune response, the organism's first line of defense against infection.
Identifier: GO:0045089
Synonyms: up regulation of innate immune response; up-regulation of innate immune response; upregulation of innate immune response
Parent terms: is a positive regulation of response to biotic stimulus; is a positive regulation of defense response; is a positive regulation of response to external stimulus; is a regulation of innate immune response; is a positive regulation of immune response
Regulates: positively regulates innate immune response
Child terms with annotated genes: activation of innate immune response (85); positive regulation of plant-type hypersensitive response (13); positive regulation of age-related resistance (1); positive regulation of antifungal innate immune response (1)
Aspect: biological process
Evidence codes: EXP inferred from experiment; IGI genetic interaction

Genes annotated directly (2):
- SOBIR1 (Leucine-rich repeat protein kinase family protein): involved in, EXP PMID:24259685
- UGT73C7 (UDP-glucosyl transferase 73C7): acts upstream of or within, IGI with UGT73C7 PMID:33866633

Further genes annotated to more specific terms (99):
ADF4 AOC1 AOC2 AOC3 AOC4 APK1A ARSK1 AT1G06135 AT1G11960 AT1G47370 AT1G61590 AT1G64300 AT1G72540 AT1G72840 AT1G72860 AT1G72890 AT1G72940 AT2G07180 AT2G31345 AT2G45180 AT3G01300 AT3G01310 AT3G09830 AT3G09980 AT3G22600
AT3G28690 AT3G45430 AT3G51570 AT4G19530 AT5G01020 AT5G03320 AT5G11400 AT5G11410 AT5G15080 AT5G25440 AT5G35580 AT5G45060 AT5G56460 AT5G65600 ATERDJ3B BGLU42 BIK1 BOP1 BOP2 CERK1 CHIA CPSF30 CRT1 CST EFR
ERF-1 ERF2 ERF4 ERF8 FLS2 GLIP1 GLR3.3 GLR3.6 GSL05 IDD4 JAR1 Kin3 LECRKA4.1 LOL1 LYK3 MAP3KA MAPKKK5 MKK3 MKS1 MOS2 MPK6 MYB72 NAC6 NAK NUDT7
PBL1 PBS1 PBS3 PEN3 PK1B PRXCA PRXCB RIN2 RIN3 RIPK RLP18 RLP23 RLP42 RPP1 RPS2 RPS4 RPS5 SAR3 SD1-29 SDF2 SIZ1 TTR1 WRKY70 XLG2
